Relations of Homo sapiens DELE1 in curated interaction databases, through Pathway Commons

DELE1 interacts with ATP5PB (IntAct) [PMID 32814053]; BRAF (IntAct/BioGRID) [PMID 28514442, 33961781]; CIT (BioGRID) [PMID 31586073]; CRX (IntAct/BioGRID) [PMID 25416956]; DNM2 (IntAct) [PMID 32814053]; EIF2AK1 (IntAct/BioGRID) [PMID 26186194, 28514442, 33961781]; HNF4A (BIND) [PMID 14988562]; HTT (IntAct) [PMID 32814053]; KIAA1549 (BioGRID) [PMID 28514442, 33961781]; KLF11 (IntAct) [PMID 32814053]; LSAMP (IntAct) [PMID 32814053]; MYCN (BioGRID) [PMID 35013218]; NDUFS1 (IntAct) [PMID 32814053]; NUP58 (IntAct) [PMID 32814053]; RIGI (BioGRID) [PMID 32513696]; TOR1A (IntAct) [PMID 32814053]; ZDHHC17 (IntAct/BioGRID) [PMID 24705354].